Disease: spondylometaphyseal dysplasia Megarbane-Dagher-Melike type
Species: Mus musculus
Database: Alliance of Genome Resources disease annotations
Description: A spondylometaphyseal dysplasia that has material basis in homozygous or compound heterozygous mutation in the PAM16 gene on chromosome 16p13.3.
Identifier: DOID:0112304
Synonyms: Chondrodysplasia, Megarbane-Dagher-Melki Type; Megarbane-Dagher-Melike type chondrodysplasia; Megarbane-Dagher-Melki type of spondylometaphyseal dysplasia; PAM16-RELATED CONDITION; SMDMDM; spondylometaphyseal dysplasia, Megarbane-Dagher-Melki type
Parent terms: is a autosomal recessive disease; is a spondylometaphyseal dysplasia; is a Facies; is a Multiple Abnormalities; is a Dwarfism; is a Developmental Disabilities
Evidence codes: IEA electronic annotation

Associated genes (1):
- Pam16 (presequence translocase-asssociated motor 16): implicated via orthology, IEA based on PAM16 (Hsa)
